Organism: Mus musculus
Source: miEAA, GO Annotations indirect mature

microRNAs (1):
mmu-miR-5135

microRNA set: disruption of membrane integrity in another organism (GO:0051673)
